Organism: Homo sapiens
Source: ChEA3 tissue library, osteoblast
Content: genes co-expressed with the factor in samples of this tissue

Co-expressed genes (300):
ZNF511, ELP5, FAU, EXOSC5, STOML2, SAC3D1, CYC1, PQBP1, PHF5A, MRPL12, MRPL46, GFER, TRMT112, NDUFB9, SF3B5, MRPL28, NHP2, NPM3, POLR2F, MRPS11, SNRPD2, EIF3K, COMMD4, MRPL11, RPS29,
PSMB3, MRPS12, COA3, XTBD1, MRPL43, NUBP2, SDHAF1, NDUFB11, MRPL52, RPP25L, CENPM, NTHL1, PPIH, MRPS18A, RPS5, RPL19, PAFAH1B3, BID, GADD45GIP1, TIMM17B, NDUFS3, NDUFA13, POLR2I, GPR87, RPS11,
AIP, MACROD1, KHDC1, DTYMK, EXOSC4, RPS21, COX4I1, UQCC3, ZNHIT2, RNASEH2C, CKS1B, ZMAT5, MRPS26, C1QBP, ECSCR, NDUFS8, RHEBL1, RPS10, RPS18, PSMB4, RPL24, HAUS1, TRAPPC2L, MRPS15, RGS10,
UCK1, COA4, MRPL22, EEF1D, RPA3, MRPL14, MRPL21, FAM241B, UQCRQ, RPL29, SNRPC, ATP5MG, SSNA1, ISG15, ATP5MC1, APOC1, RPL27, ZNF695, MTFP1, NAXE, POLE4, RPP30, MRPS23, RPLP2, AURKAIP1,
NDUFA11, ENHO, MRPL23, RPL18, NDUFB7, MRPL16, RNF25, STRA13, NMRAL1, PTTG1, CSF2, UBXN1, TOMM6, CIAO2B, NDUFB10, RANGRF, RPS15, PSMA6, GEMIN7, C19orf53, RANBP1, LIPE, RPL35A, COX8A, POP7,
DCXR, MRPL2, TSFM, COX6A1, ISG20, UFD1, RPL32, CHCHD2, TMEM18, PSMB1, NOSIP, UQCC2, ERH, PEX39, MRPL9, CCDC63, COX5B, RPS7, DMAC1, ZNF593, PSMB6, DNPH1, PSMB10, DEFA1, BCL2L12,
SCNM1, PXMP2, EMC4, RPL36, NCBP2AS2, ELOB, MRPL27, RPL35, PSPHP1, TACO1, MRPL54, THG1L, PSMB7, ZNHIT3, EMG1, C11orf98, TOMM22, MRPS24, GSTP1, RPP21, ATP5MC2, SIVA1, GMNN, CKS2, POLR1H,
SURF2, UXT, EMC9, RPS16, B9D1, PSMG3, OVCA2, LSM2, SLX9, PSMA2, VAMP5, MRPS34, COA1, BEX2, RPL26L1, EIF3G, RPL18A, LIN52, NDUFAF3, SUPT4H1, RPL10A, GET3, PSME2, DEFT1P, CNFN,
NME2, CFAP20, BOLA2, RPL13A, HINT1, PGP, MPND, DGCR6L, C19orf48P, PHB1, RPL39L, RNF5, UBE2T, CENPN, ANAPC11, MRPL18, PLAAT4, NDUFS6, CCDC51, TEN1, MVB12A, TMEM54, SCAND1, SNU13, NT5C3B,
ISY1, HINT2, MRPS7, MRM3, RNASEH2A, PFDN5, ARL6IP4, MIF, TMEM14B, IFI27, LRR1, RAMP2, CDKN2A, ECSIT, SGF29, BATF3, BCL2A1, RPS13, NUP37, COPS9, MRPL55, NME1, SAAL1, TMEM256, BRMS1,
RPS20, DGUOK, SLC25A11, TIMM10, FBL, MRPL41, RPL30, SNRNP25, RNF181, COMMD1, NTMT1, COPE, PIH1D1, PNKD, MCAT, BTF3, BAD, NDUFV2, RPS15A, NOL12, RINL, HSCB, COX5A, MEA1, STK16,
UBE2S, LYRM4, DYNC2I2, MRPS18B, POLR2G, MRPL53, ATP5MC3, PSMA7, PHPT1, MAIP1, RFC2, NAA38, POP4, SPATA24, NSUN5, POLR2J4, PPCDC, TUSC2, TIMM8B, THYN1, RPL38, PHB2, UBA52, SNAPIN, PARK7

Transcription factor: THAP7 (THAP domain containing 7)
